# SOX8 (SRY-box transcription factor 8)

Organism: Homo sapiens
Source: RegNetwork

Targets (13):
- OLIG2 (oligodendrocyte transcription factor 2)
- UTF1 (undifferentiated embryonic cell transcription factor 1)
- EGR2 (early growth response 2)
- CEBPA (CCAAT enhancer binding protein alpha)
- JUN (Jun proto-oncogene, AP-1 transcription factor subunit)
- PAX3 (paired box 3)
- NR5A1 (nuclear receptor subfamily 5 group A member 1)
- DLX5 (distal-less homeobox 5)
- HHEX (hematopoietically expressed homeobox)
- POU5F1 (POU class 5 homeobox 1)
- SP1 (Sp1 transcription factor)
- TCF12 (transcription factor 12)
- POU3F3 (POU class 3 homeobox 3)
